PLA2G4F (Homo sapiens): relations recorded in curated interaction databases

PLA2G4F interacts with ADGRG2 (HPRD) [PMID 15174051]; ADRA1B (HPRD) [PMID 15174051]; AGA (HPRD) [PMID 15174051]; AHSG (HPRD) [PMID 15174051]; ALB (IntAct/BioGRID/HPRD) [PMID 15174051]; AMPD3 (HPRD) [PMID 15174051]; AP1M1 (HPRD) [PMID 15174051]; AP4E1 (HPRD) [PMID 15174051]; APOA1 (HPRD) [PMID 15174051]; APOA2 (HPRD) [PMID 15174051]; APOA4 (HPRD) [PMID 15174051]; APOC1 (HPRD) [PMID 15174051]; APOC2 (HPRD) [PMID 15174051]; APOC3 (HPRD) [PMID 15174051]; APOE (HPRD) [PMID 15174051]; ATM (HPRD) [PMID 15174051]; BBC3 (HPRD) [PMID 15174051]; CABLES1 (HPRD) [PMID 15174051]; CAMTA1 (HPRD) [PMID 15174051]; CDC45 (HPRD) [PMID 15174051]; CDCP1 (HPRD) [PMID 15174051]; CEP44 (HPRD) [PMID 15174051]; CFAP97 (IntAct/BioGRID) [PMID 30021884]; CFB (HPRD) [PMID 15174051]; CFD (HPRD) [PMID 15174051].
PLA2G4F interacts with CFH (HPRD) [PMID 15174051]; CHKB (HPRD) [PMID 15174051]; CLCA2 (HPRD) [PMID 15174051]; CNOT1 (HPRD) [PMID 15174051]; CRB1 (HPRD) [PMID 15174051]; CROT (HPRD) [PMID 15174051]; CST3 (HPRD) [PMID 15174051]; CTSL (HPRD) [PMID 15174051]; DCD (HPRD) [PMID 15174051]; DERL1 (HPRD) [PMID 15174051]; DGKG (HPRD) [PMID 15174051]; DICER1 (HPRD) [PMID 15174051]; DMD (HPRD) [PMID 15174051]; F2 (HPRD) [PMID 15174051]; F7 (HPRD) [PMID 15174051]; FGA (HPRD) [PMID 15174051]; FN1 (HPRD) [PMID 15174051]; GABBR1 (HPRD) [PMID 15174051]; GARIN5B (HPRD) [PMID 15174051]; GCN1 (HPRD) [PMID 15174051]; GFAP (HPRD) [PMID 15174051]; GJC2 (HPRD) [PMID 15174051]; GRAP2 (HPRD) [PMID 15174051]; GSN (HPRD) [PMID 15174051]; H1-1 (IntAct/BioGRID) [PMID 30021884].
PLA2G4F interacts with H1-2 (IntAct/BioGRID) [PMID 30021884]; H1-5 (IntAct/BioGRID) [PMID 30021884]; H2BC12L (IntAct/BioGRID) [PMID 30021884]; H2BC18 (IntAct/BioGRID) [PMID 30021884]; H2BC9 (IntAct/BioGRID) [PMID 30021884]; H3-4 (IntAct/BioGRID) [PMID 30021884]; HP (HPRD) [PMID 15174051]; HPX (HPRD) [PMID 15174051]; IGDCC4 (HPRD) [PMID 15174051]; IGHG1 (HPRD) [PMID 15174051]; IGKC (HPRD) [PMID 15174051]; ITGA2 (HPRD) [PMID 15174051]; ITGB5 (HPRD) [PMID 15174051]; ITIH1 (HPRD) [PMID 15174051]; JARID2 (HPRD) [PMID 15174051]; KCNMA1 (HPRD) [PMID 15174051]; KLK3 (HPRD) [PMID 15174051]; KRT1 (HPRD) [PMID 15174051]; KRT10 (HPRD) [PMID 15174051]; KRT13 (HPRD) [PMID 15174051]; KRT14 (HPRD) [PMID 15174051]; KRT16 (HPRD) [PMID 15174051]; KRT5 (HPRD) [PMID 15174051]; KRT6A (HPRD) [PMID 15174051]; KRT6B (HPRD) [PMID 15174051].
PLA2G4F interacts with KRT9 (HPRD) [PMID 15174051]; LAT (HPRD) [PMID 15174051]; LDB3 (HPRD) [PMID 15174051]; MIA2 (HPRD) [PMID 15174051]; MYL4 (HPRD) [PMID 15174051]; NCOA3 (HPRD) [PMID 15174051]; NLRC4 (HPRD) [PMID 15174051]; NPHS1 (HPRD) [PMID 15174051]; OBSL1 (HPRD) [PMID 15174051]; OR2T6 (HPRD) [PMID 15174051]; OR3A2 (HPRD) [PMID 15174051]; OR8D2 (HPRD) [PMID 15174051]; PALB2 (HPRD) [PMID 15174051]; PCDH1 (HPRD) [PMID 15174051]; PCED1B (HPRD) [PMID 15174051]; PDE4B (HPRD) [PMID 15174051]; PDZRN4 (HPRD) [PMID 15174051]; PEG3 (HPRD) [PMID 15174051]; PF4V1 (HPRD) [PMID 15174051]; PLAG1 (HPRD) [PMID 15174051]; POU6F2 (HPRD) [PMID 15174051]; PPBP (HPRD) [PMID 15174051]; PRG4 (HPRD) [PMID 15174051]; PRSS3 (HPRD) [PMID 15174051]; QTRT2 (HPRD) [PMID 15174051].
PLA2G4F interacts with RANBP2 (HPRD) [PMID 15174051]; RANBP3 (HPRD) [PMID 15174051]; RESF1 (HPRD) [PMID 15174051]; RLF (HPRD) [PMID 15174051]; RYR2 (HPRD) [PMID 15174051]; SACS (HPRD) [PMID 15174051]; SCAF1 (HPRD) [PMID 15174051]; SCN5A (HPRD) [PMID 15174051]; SEC61B (HPRD) [PMID 15174051]; SEMA6C (HPRD) [PMID 15174051]; SERPING1 (HPRD) [PMID 15174051]; SETX (HPRD) [PMID 15174051]; SGO2 (HPRD) [PMID 15174051]; SH3BP5 (HPRD) [PMID 15174051]; SLA2 (HPRD) [PMID 15174051]; SLC1A5 (HPRD) [PMID 15174051]; SLC25A13 (HPRD) [PMID 15174051]; SLC9A8 (HPRD) [PMID 15174051]; SORBS3 (HPRD) [PMID 15174051]; SPAST (HPRD) [PMID 15174051]; SPATA31A7 (HPRD) [PMID 15174051]; ST13 (HPRD) [PMID 15174051]; THRAP3 (HPRD) [PMID 15174051]; TIAM1 (HPRD) [PMID 15174051]; TLN2 (HPRD) [PMID 15174051].
PLA2G4F interacts with TMEM115 (HPRD) [PMID 15174051]; TRAPPC11 (HPRD) [PMID 15174051]; TSC22D1 (HPRD) [PMID 15174051]; TTN (HPRD) [PMID 15174051]; TTPAL (HPRD) [PMID 15174051]; TTR (HPRD) [PMID 15174051]; ZNF232 (HPRD) [PMID 15174051]; ZNF292 (HPRD) [PMID 15174051].